mevalonate kinase activity
Xenopus laevis, Gene Ontology annotations

Catalysis of the reaction: (R)-mevalonate + ATP = (R)-5-phosphomevalonate + ADP + 2 H+.

Identifier: GO:0004496
Parent terms: is a kinase activity; is a phosphotransferase activity, alcohol group as acceptor
Aspect: molecular function
Evidence codes: IEA electronic annotation

Genes annotated directly (1):
- mvk.L (mevalonate kinase L homeolog): enables, IEA
